Organism: Homo sapiens
Source: Enrichr library TRANSFAC and JASPAR PWMs
Set type: genes with a predicted binding motif of a transcription factor near the promoter
Resource: http://jaspar.genereg.net/html/DOWNLOAD/

Genes (1373):
ACOT13 TNFRSF9 SS18 CD34 PPP6C SEL1L2 BTLA TMEM17 LOC286238 ADAM29 LRRC59 ACTR10 GLS2 TCF21 CASP8 IL17F NHSL1 ADGRG2 WWTR1 DHX8 BLTP2 CUL2 SULT1A2 BCAT1 SGK1
SATB2 CTNNA3 C19orf38 GDNF CADPS2 RBM17 CBX5 PAH TBX5 CD53 SH3BGRL RARS1 SUMF2 IFNE GNG11 SCGN MBNL3 RNASE13 CD22 ATF6 LRRFIP2 LOC154872 SYAP1 CFAP65 SPATA4
DMD CLDN16 HEPACAM2 NBPF11 EIF2AK1 ZNF746 ZNF177 ZC3H8 PPP1R1A TMEM59 PAMR1 ZSCAN18 LETM2 ENPP3 CLEC2A ADPGK VAX1 TAS2R3 OR56B1 MARK2 AHR SPATA16 PLEKHS1 PARP3 FERRY3
COL5A2 COX7B CACNG2 FAT1 ZNF624 BTRC ITGAV GLRA3 STX16 CASP5 DNAJC19 MAST4 ACADS FICD MTA2 GAD1 DCAKD PAQR3 GUCY1A1 RFX6 PIGT TNFSF13B COG6 CRB1 NUBPL
SIPA1L2 MAPRE2 SERPINC1 SLAMF7 PEPD LIPJ PLAAT1 CARNMT1 DARS2 INPP5E HSPA8 KCNA4 DEFA6 ADAM17 CASQ2 RSPH10B ZNF391 TTC39B SNRNP27 POLR1C DHX35 MYB ARPP21 SYNJ1 MFN1
RARRES2 ATP2C1 WDSUB1 ATRNL1 ETV1 AZI2 MZT1 SCHIP1 LAMA2 CD200R1L WFDC12 FCGR3B ZNF658 KERA NPEPL1 VPS39 RGPD5 NFIA TMEM109 VMA12 SLC35F3 INO80C CD300LG KRAS ATP5MG
RSPH10B2 CHRNA9 ILF2 FXYD6-FXYD2 NLGN4X DNAH9 RERGL TRPC6 PKIB C1orf52 SRGAP3 POMGNT1 NR4A1 TEC ACE2 CLIC5 FANCE TMEM47 PDE1B FGD3 CHMP4C ST6GALNAC6 CPE MKNK1 MAP3K7CL
KCNMB4 GUCD1 STK38L HBB ING3 SRSF4 DDX59 VEZF1 MTERF2 MPP7 TTC8 CSN2 IGDCC4 SMARCD2 METTL25 ADCY6 ALOX5 TLE4 ABCG5 SPAM1 RSRC1 SPEF2 LCE1B ARMH3 DNAI7
SLC12A1 ABLIM3 HDAC9 IFNAR1 PRKAA1 SPAG6 TTC32 TFAM ARFGEF1 ESRRG RNF180 C1orf116 PLPP1 RGS4 SLC45A2 CCL14 HJV GABRB2 FAM135A SLC5A8 IKBKB SLC9A4 TOM1L2 WDPCP MSRB3
LCE2B SDR39U1 KCNQ5 CAPN7 RNASE1 PMEL ZNF264 NEUROD6 TNRC6C KIFAP3 ZNF354C COMMD9 ZMAT1 RPP38 C14orf39 BAGE3 C1orf74 ECHDC1 GSPT1 ARMCX6 GTF2A1 TANK FBXO8 ZNF554 MIA2
ZCCHC10 NAALADL2 RAB3IP ACSL3 ZNF16 ZFP30 NMUR2 ZNF773 UPRT SPATS1 SF1 OR10W1 ADAM12 FAM174A PTP4A1 GAA KIFC1 PPIL1 IL16 DYRK1A ATL1 HENMT1 C5orf63 FMO2 UBA3
MAGEA11 F13A1 GPR85 FAM53B MIR1915HG TIPIN FRZB SAMD3 FMO3 METTL2A EIF4G3 PRR5L PTGIS NFS1 CAPN6 SCMH1 WFDC10A RFXAP C1QTNF7 ADAM30 XRN1 TGIF1 M1AP CDH7 KATNB1
LYZL2 SLIRP CLRN3 USP38 PPP2R2B SPOCK3 ZSCAN12 PGS1 STX11 SREK1 HLA-DPA1 LOC401387 C1orf21 CCDC150 PRKCB H3C7 FBXO3 SPRR2B GPC6 BBS2 DLG2 SEC24B LILRB1 TDRD1 CUTC
SMG6 G3BP2 TRPC1 SRPK2 NCAM1 MTHFD2L FAM47E AMPD3 KCNJ13 RBM46 CLK4 AR DCLK1 ZNF506 DHRS4L2 INVS TRIM49D2 OLFML3 UGT1A9 CCNJL PEX19 CA8 PLEKHG7 VCL CLDN2
GPRC6A GSC MVB12B SELENOF KCNK3 ZNF451 FGD1 ZNF347 NET1 RIOK1 DENR RIOK3 CHAC2 FIG4 ZNF189 ETS1 ENPP2 DELEC1 CELF1 PPP2R2A CCDC141 MFF PGBD1 MMP10 OXGR1
ESYT1 PPBP LINC01465 CDH26 BRD4 FCRL6 BIN1 ZNF782 TRIM24 TMCC3 APPL1 LTB4R2 HRH4 ARSI ZKSCAN3 NOCT PTH FOXP2 DNAJB9 SCPEP1 MOCS2 KRT74 SPINK13 HOXA10 GSTK1
TNKS2 CLCC1 SLC1A3 ZNF808 APBA3 TNFSF18 MSMP ALDH1A2 CHCHD6 TCTN1 AOC3 KLHL9 PTPN4 RPSA CHMP4A NCKAP1L TEX101 ZFY C8orf44 KLRD1 CAAP1 SLC35B2 DRD3 POSTN KRTAP9-8
NRBP1 PTPN13 LRCH2 OR10J1 EMILIN1 EXOC6 ITGB1 SKAP1 ZNF519 RGS6 HOXC5 IFT20 GABBR1 FZD1 MTX3 SPATA31A1 ANO4 TRAPPC9 SELP IGFL2 FLVCR2 OTOR NREP NKRF USP14
GPR171 MIPOL1 PCNA POMGNT2 OPTC HIBADH RBMS1 SPATA6 PPM1D STX7 CANT1 IFT27 KCNJ14 PMS1 MTUS1 SEC16B TMEM237 PEX13 ALG10 PPP1R17 CRY1 NCOA1 OR12D3 RETREG1 LRRTM4
GPR65 ZNF221 CD163L1 TBXAS1 LRRC36 ASB5 RBPMS THOC2 HAO2 LURAP1L LUZP4 AAAS ACKR4 CD46 NIPSNAP2 ABI2 TCEAL7 RCAN1 NKX2-4 RAB8B IKZF4 AKAP7 IVD MPZL2 CSN1S1
SCN2A PIGM LRRC61 MOB3B ISY1 PRR9 TRMT44 SLC13A3 IL4 MTREX LAMP2 RGS10 FAU WBP1L WASF3 ATP6V1C2 AKAP19 NIT1 SYBU RTN1 DNAH7 RNF141 ZBTB22 C6 JRKL
TUSC1 FCHO2 SYTL2 ATF2 CT47A7 SLCO2B1 PIH1D2 SEMA3D MSRA ARHGAP42 IZUMO1 AAGAB DIAPH3 UGT2A3 ZSWIM7 CAPZA3 ZNF701 DSE GAP43 SCGB1D4 RGPD6 MID1 ZNF518A ABTB3 TMEM184C
RPL10L CD36 ALDH6A1 HFM1 MIER1 ROBO1 NMT2 PPP1R9A PECR FGL2 ADAMTS6 RBMX SPRR2E PROCR DERL1 SOX30 CCNB1IP1 LGSN SEMG1 FBXO39 ZNF620 PALS2 CSGALNACT1 PIGF SOX4
CEACAM5 TESPA1 TBP RSL24D1 TRDN PANK3 MALT1 RPL37A TET2 KRTAP25-1 WDR17 SATB1 GTF2F2 GPATCH3 ROPN1L UGT8 VAMP3 NAGPA CT47B1 ADNP CCDC91 TIGD4 SLC8A1 PLET1 MTRNR2L8
PPP1CB TFDP2 SPDYE4 FHAD1 LOC100506144 HLA-DRB5 TAS2R1 GPR176 FNDC3A CACYBP TNFSF4 METTL16 FOXG1 SLC25A51 LANCL1 DZANK1 VCAN DDX3X MARCHF7 KCTD20 NR3C1 VSIG1 LTO1 UBE2T GFRAL
LRP1B HMGN5 PSMB3 DUSP12 SMPX EPB41L3 EXO1 TNS1 KRTAP13-1 CHRNA5 NEUROD4 RSRP1 KRT12 JARID2 PLEKHB1 ST3GAL5 KRT39 DDI1 NCALD POLR3F CST7 ZNF830 DCP1B SCN3A CAPSL
GATA3 METTL2B IPMK KCNMB3 UBE2G2 TRIM23 TMEM72 NIPSNAP3B ZNF764 KLK9 CDK20 PPP2R5E PLCL2 PPP1R12A FREM1 KNG1 ITGB3 MPZL3 EREG DIXDC1 DEFB132 TSPAN2 R3HDM2 OAZ3 PAIP2B
ANXA10 UMOD GPR137B FCGR3A SCRG1 TEKT3 CFAP298 XIAP TCF12 IL1B KCNRG SPATA31A5 C8orf44-SGK3 GPX5 REG4 RAET1E CLEC14A SLC6A2 HOXD10 TRMT1L C4orf46 ZNF548 SOCS4 RBM28 CD109
POFUT3 TOMM40L STC1 MTMR3 SCYL3 CLEC1A ATP10D DIS3L2 PABPC4L H4C13 PTHLH BAAT PER1 PSIP1 AHSA1 MRPS31 NDST4 LYZL4 MMP13 CNGB3 ACOT9 SERPINI2 OSBPL10 KRT77 VDR
MBD1 PIGV PLIN1 NTRK1 PNLIPRP3 CENPL UBXN2A LYZL1 ATP5PD MEIS2 FXYD6 CCN3 CCDC142 DCDC2 RAD21L1 GK CEP112 CNNM2 RSBN1 MAEL ZBTB8A RABGAP1L CFAP70 SAMD4A SPATA31C2
ABHD12 BTNL8 TCAF2 IVL TRIM4 ALOX15B NBEAL1 DLGAP1 LRRC37A2 P2RX4 SDCBP RGS16 TFAP2B LIN52 CLVS1 MAP9 ENDOD1 FCGR1A ADA MACO1 ROS1 SMYD2 TMEM218 MTRNR2L9 TMEM200C
KRT28 MEPE MGP GAB2 ZNF165 CCDC47 DIS3L PGRMC2 RNF111 RTP5 BAGE2 BAGE KDSR TSPYL4 FMO1 FBXO25 GP5 UBA6 EHMT2 HNRNPC MYO1E PODXL2 YKT6 OR9Q1 APOA2
ZNF136 PEX2 KIR2DL4 HSPB8 ARHGAP32 ADAMDEC1 LINC01600 RBP4 POGLUT3 POLE3 OXSM ERICH3 ASCC3 COPS3 EOGT NR4A3 CHST2 USP53 PNLDC1 CSNK1E IFT70B DYNC2LI1 LRIG3 ZNF680 GLDN
SUCLG1 KCNMB2 PRPH2 KRTAP5-7 SIAH1 TDRD5 TRMT10A TOPAZ1 ENC1 ATXN7 TMEM165 BRAF PPP1R42 GALNT2 RTL1 SLC25A21 ZNF540 MPHOSPH8 ZNF239 KCNAB1 VSNL1 DICER1 COG3 ASAH1 OTOA
RBM41 NMNAT2 TBX22 FCRL5 COL9A1 COMT ZNF502 TRIQK NYAP2 MYG1 DNAJC1 GNAT2 RUSC1 MS4A7 KRT26 LRRC70 PPP2R5C NIBAN1 PHC1 SETDB1 QPCT MCOLN3 KIR2DL2 ABCC9 TATDN1
HSH2D PCDHGA12 EMC9 TRIM54 ATP6V1G2 NDN ULK3 BCL2L13 SOSTDC1 ZNF608 ENTPD3 SPEM1 GOLT1B BCL2 HRG EED RALGAPA2 POLR3D DST RNF5 MATCAP1 ZNF28 TMPRSS11B CRMP1 PCDHA9
PCDHGC3 AMER1 AHI1 RPUSD4 PIK3C2G ZNF468 TMEM126B WNK1 GK2 PHF11 CENPF LIN28B SLC39A8 GTF2H2 GATB CDC14B TMEM18 DYM DEFB126 ADGRF3 MAX APCDD1L STARD8 CLEC5A TFAP2A
LEF1 MYNN IFTAP MRPL46 BTN2A2 DKK2 CDCA7L ZNF671 SSX4B NLGN4Y DYNLT5 CD5L PXT1 GTF2A1L PGM1 PLAC8 GNPAT KATNBL1 R3HDM1 VIPAS39 PELI1 NLRP4 GRHL3 CLEC4D TMEM167B
NRF1 NUDT12 PLD1 GLYATL1 SNPH ZNF432 KICS2 PITX2 KHDRBS2 GDF9 NDUFV2 PLK2 CTTNBP2 SYNPR CD300LD SIAE LRRN3 LCE2A RBPJ CABCOCO1 IL20RB POU1F1 MRPL2 IL18RAP CSTL1
ADGRD1 IKZF3 ZNF850 DTD1 PRDX1 HGF UPP2 DAZAP2 ABCB7 SLCO6A1 KBTBD12 STRADA PDHA2 RFTN2 ASAP3 C1orf105 DHX38 CLEC12A CXCL11 STARD13 LRRC37A RXRG RBAK-RBAKDN TRAM1 THBS3
ABCC5 SAT1 TTYH1 LYRM2 DYNC1I2 NKX2-2 P2RY10 CXCL8 RABIF ANK3 BAGE5 GPI AGTR1 CREB3L2 ADAM28 MMADHC MYLK4 ZNF213 TMEM100 ZMYM3 TMED1 SP140L RIGI CEP164 ACRV1
SETD9 SPIDR SMIM21 BAGE4 CCR7 PLA2G2A PCMTD1 HSD17B12 TMEM102 SDHD SPAG16 CLNK PPP1R12B COLEC10 OCIAD2 CRP OPN5 UNC45A FRRS1 TEKT5 HBG2 ESAM MLIP RGS7 ACTBL2
CCL7 TMA7 RHD BIN3 UTP25 ZBTB20 CIAPIN1 RIN2 RMI1 GOLGA7 FDCSP PRRX2 HDAC4 ELK3 FJX1 HTN3 GLA STK11IP ZNF711 FZD6 CCNB3 GOSR1 SAMTOR MMRN1 PTCHD4
VN1R1 AQP2 CENPU TXK CDC6 VBP1 C8orf48 UCN ALDOB GPALPP1 NUP85 P2RX3 BAG2 NMT1 ANKRD10 AVL9 SSRP1 RBMX2 PRDM1 CMTM1 MAPK1IP1L NRG1 HAS2 HEG1 CALCRL
CDC73 SHC3 KCTD3 PTCHD3 YIPF7 B2M TYSND1 CEP126 SYCP1 P2RY14 SUFU RNF128 ERICH6B GPR6 TPT1 SCN9A POLA1 GLIS3 TUBG1 STATH ITPRIPL1 MYO3A OIT3 KCNJ16 AOPEP
TAS2R50 GLCE HOXC8 FCRL1 SPRR2G ATG4A KIF4B MRPL13 NFKBIL1 SERPINA11 PALM2AKAP2 SBDS SZRD1 CABS1 HOXA4 PDE4DIP POTEF SLC13A4 OPHN1 PDCD10 SSR3 TFEB OR4C13 CFAP126 TSPAN6
PRLR NSFL1C LINC02903 PIKFYVE HLA-DRB3 PRRG4 REN COL6A5 PORCN ERN1 CNTN6 CRHBP AADACL2 GTF2A2 CPB2 MC2R KIZ GABPA INSL6 YIF1B VEPH1 SNX12 ZBED2 MAGEB3 NRAP
LMBRD1 PROM1 ZNF672 TRIM38 CLOCK CMPK1 CCDC181 DNASE2B ARSJ CCN5 EFEMP1 MAP4 EDA2R ZNF490 TULP2 SETDB2 CD2 COBLL1 RGS20 PPP2R3A RACGAP1 WDR35 CFAP221 RGR HOXB2
MTFR2 KRTAP5-2 SLC8A3 ASNSD1 ACO1 ZNF462 TMLHE PDE4D GNAL CREBRF SEPTIN4 GPR83 SPATA31A6 EPB42 SNX13 BFSP1 NEFM C10orf120 NELL1 NELL2 GRAP2 SASS6 SEM1 GIMAP5 CFAP44
NAA20 LAMTOR3 ELAVL4 STK39 SPATA31A7 ADIPOR2 SLC27A2 USP37 RYK SF3B4 TCEAL8 MRPL17 DHX29 BMI1 SCD5 MTMR1 LRRK2 AP3S2 ZNF765 HBP1 ZNF557 UBE2U ABLIM1 MTIF3 CRBN
CHODL SLAMF6 RELCH CHM GPRC5A HLA-DOB COMMD10 CHRM5 C18orf32 CALCB CD302 MYO1A GEMIN8 DIO2 IFNB1 PAAF1 ECM2 ZNF219 RPS27A CCDC30 CCDC190 DYNC2H1 ZNF148 G2E3 KLRC3
TRIM42 HIKESHI FBXW12 TMEM253 TRPC7 TMEM176B IBSP TMOD4 THAP9 SLC36A4 RFPL4B LRP8 TMEM106A SWT1 TTPA SPDYA CDC23 KCNJ15 ZNF69 PCDHGA8 IPO9 SDR16C5 TYRP1 CALCR MARCHF10
PLEKHO1 ZNF93 CHD3 MAGEB4 RAB3GAP2 USP20 NCOA7 TSR2 GABRB1 PRL MGA LDLRAD4 UQCRQ C6orf118 KDM5C PJA2 CD1B RBM39 C5orf52 OR51M1 CHST4 SPATA31A3 ACBD6 MEF2C CYYR1
NOL4 CLTRN HPGDS THOC3 ZBTB33 ODAM CTSS CCDC102B SVBP VAV3 HERC4 PCDH10 PABPC5 POU3F4 MUC7 GLMN CCN4 CEP68 KCNB2 DBR1 NEK1 KLHL24 SLC41A3 RBAK RAB29
DENND1B CILK1 KDM5D PLCB4 DCAF8L2 TP53RK CD200R1 MMP14 ID3 FGF13 SMCO3 NR6A1 GBE1 MEP1A ZBTB38 PSAPL1 TAF5L MEOX2 CXCL6 ACTA2 FAM114A2 IPO8 CHMP3

Set: NFAT2 (human)
